Transcription factor: PAX5 (paired box 5)
Species: Homo sapiens
Database: DoRothEA
Confidence scale: A (highest, curated) to E (lowest, predicted from motifs or co-expression)

Confidence C, negative mode of regulation (4):
- BCL2 (BCL2 apoptosis regulator)
- BLK (BLK proto-oncogene, Src family tyrosine kinase)
- XBP1 (X-box binding protein 1)
- PRDM1 (PR/SET domain 1)

Confidence C, positive mode of regulation (51):
- CD79A (CD79a molecule)
- POU2AF1 (POU class 2 homeobox associating factor 1)
- CIRBP (cold inducible RNA binding protein)
- ARHGAP45 (Rho GTPase activating protein 45)
- RUNX3 (RUNX family transcription factor 3)
- SP140 (SP140 nuclear body protein)
- FCER2 (Fc epsilon receptor II)
- SMAD7 (SMAD family member 7)
- WNT10A (Wnt family member 10A)
- KLF13 (KLF transcription factor 13)
- MICAL3 (microtubule associated monooxygenase, calponin and LIM domain containing 3)
- RGS12 (regulator of G protein signaling 12)
- NCOR2 (nuclear receptor corepressor 2)
- MAD1L1 (mitotic arrest deficient 1 like 1)
- TP53 (tumor protein p53)
- IRF4 (interferon regulatory factor 4)
- CD22 (CD22 molecule)
- ZMIZ1 (zinc finger MIZ-type containing 1)
- APBB2 (amyloid beta precursor protein binding family B member 2)
- MED15 (mediator complex subunit 15)
- NR4A1 (nuclear receptor subfamily 4 group A member 1)
- TBC1D14 (TBC1 domain family member 14)
- MACF1 (microtubule actin crosslinking factor 1)
- CD19 (CD19 molecule)
- GPER1 (G protein-coupled estrogen receptor 1)
- GRAMD4 (GRAM domain containing 4)
- MX2 (MX dynamin like GTPase 2)
- TCF7 (transcription factor 7)
- MGAT1 (alpha-1,3-mannosyl-glycoprotein 2-beta-N-acetylglucosaminyltransferase)
- RAC2 (Rac family small GTPase 2)
- PER1 (period circadian regulator 1)
- RHOH (ras homolog family member H)
- PIK3R5 (phosphoinositide-3-kinase regulatory subunit 5)
- BCL11A (BCL11 transcription factor A)
- IRF8 (interferon regulatory factor 8)
- FCHO1 (FCH and mu domain containing endocytic adaptor 1)
- PRKCE (protein kinase C epsilon)
- ZC3H12D (zinc finger CCCH-type containing 12D)
- RYR1 (ryanodine receptor 1)
- CD70 (CD70 molecule)
- KLHDC4 (kelch domain containing 4)
- SNX8 (sorting nexin 8)
- RAD51B (RAD51 paralog B)
- LONP1 (lon peptidase 1, mitochondrial)
- ABR (ABR activator of RhoGEF and GTPase)
- AKNA (AT-hook transcription factor)
- SMARCA4 (SWI/SNF related BAF chromatin remodeling complex subunit ATPase 4)
- RIPOR1 (RHO family interacting cell polarization regulator 1)
- SMAD3 (SMAD family member 3)
- CORO1A (coronin 1A)
- DUSP10 (dual specificity phosphatase 10)
